Lymph_Node-cd8-positive alpha-beta t cell
Homo sapiens, Harmonizome dataset Tabula Sapiens Gene-Cell Associations

cd8-positive alpha-beta t cell from lymph node associated with CL_0000625 (Tabula Sapiens)

Set type: cell type
Association: gene-cell type associations by differential expression of gene across cell types
Measurement: gene expression by RNA-seq

Genes (100):
- DUSP2 (dual specificity phosphatase 2)
- KLRG1 (killer cell lectin like receptor G1)
- CTSW (cathepsin W)
- GZMK (granzyme K)
- EOMES (eomesodermin)
- CD8B (CD8 subunit beta)
- CD8A (CD8 subunit alpha)
- TBX21 (T-box transcription factor 21)
- CST7 (cystatin F)
- KLRD1 (killer cell lectin like receptor D1)
- GZMA (granzyme A)
- SAMD3 (sterile alpha motif domain containing 3)
- CRTAM (cytotoxic and regulatory T cell molecule)
- CCL5 (C-C motif chemokine ligand 5)
- PTGDR (prostaglandin D2 receptor)
- MATK (megakaryocyte-associated tyrosine kinase)
- SH2D1A (SH2 domain containing 1A)
- PARP8 (poly(ADP-ribose) polymerase family member 8)
- LYAR (Ly1 antibody reactive)
- PYHIN1 (pyrin and HIN domain family member 1)
- NELL2 (neural EGFL like 2)
- GZMM (granzyme M)
- CD69 (CD69 molecule)
- LAG3 (lymphocyte activating 3)
- JAKMIP1 (janus kinase and microtubule interacting protein 1)
- XCL2 (X-C motif chemokine ligand 2)
- KLRK1 (killer cell lectin like receptor K1)
- GBP5 (guanylate binding protein 5)
- KLRC4-KLRK1 (KLRC4-KLRK1 readthrough)
- NKG7 (natural killer cell granule protein 7)
- HCST (hematopoietic cell signal transducer)
- FCRL6 (Fc receptor like 6)
- IFNL1 (interferon lambda 1)
- KLRC3 (killer cell lectin like receptor C3)
- TTC16 (tetratricopeptide repeat domain 16)
- CCL4 (C-C motif chemokine ligand 4)
- SLFN12L (schlafen family member 12 like)
- SLAMF6 (SLAM family member 6)
- PRKCH (protein kinase C eta)
- ASTL (astacin like metalloendopeptidase)
- LCK (LCK proto-oncogene, Src family tyrosine kinase)
- GPR174 (G protein-coupled receptor 174)
- YPEL1 (yippee like 1)
- IFNG (interferon gamma)
- SLC4A10 (solute carrier family 4 member 10)
- APBA2 (amyloid beta precursor protein binding family A member 2)
- PTPN7 (protein tyrosine phosphatase non-receptor type 7)
- KIF21B (kinesin family member 21B)
- DENND2D (DENN domain containing 2D)
- ZFP36L2 (ZFP36 like 2 zinc finger CCCH-type)
- ZAP70 (zeta chain of T cell receptor associated protein kinase 70)
- KIR3DL2 (killer cell immunoglobulin like receptor, three Ig domains and long cytoplasmic tail 2)
- RTP5 (receptor transporter protein 5 (putative))
- TSC22D3 (TSC22 domain family member 3)
- SCML4 (Scm polycomb group protein like 4)
- SEMA4D (semaphorin 4D)
- PPP2R5C (protein phosphatase 2 regulatory subunit B'gamma)
- XCL1 (X-C motif chemokine ligand 1)
- SKAP1 (src kinase associated phosphoprotein 1)
- PIP4K2A (phosphatidylinositol-5-phosphate 4-kinase type 2 alpha)
- ARHGEF1 (Rho guanine nucleotide exchange factor 1)
- ACAP1 (ArfGAP with coiled-coil, ankyrin repeat and PH domains 1)
- BTN3A2 (butyrophilin subfamily 3 member A2)
- BTG1 (BTG anti-proliferation factor 1)
- ZNF699 (zinc finger protein 699)
- DTHD1 (death domain containing 1)
- CD3E (CD3 epsilon subunit of T-cell receptor complex)
- AKNA (AT-hook transcription factor)
- PRDM1 (PR/SET domain 1)
- CCDC88C (coiled-coil and HOOK domain protein 88C)
- NLRC3 (NLR family CARD domain containing 3)
- ATP6V0C (ATPase H+ transporting V0 subunit c)
- TIGIT (T cell immunoreceptor with Ig and ITIM domains)
- CCND3 (cyclin D3)
- KCNA3 (potassium voltage-gated channel subfamily A member 3)
- ARHGAP9 (Rho GTPase activating protein 9)
- GCSAM (germinal center associated signaling and motility)
- TNFSF9 (TNF superfamily member 9)
- PZP (PZP alpha-2-macroglobulin like)
- TAGAP (T cell activation RhoGTPase activating protein)
- TSEN54 (tRNA splicing endonuclease subunit 54)
- RUNX3 (RUNX family transcription factor 3)
- HERC5 (HECT and RLD domain containing E3 ubiquitin protein ligase 5)
- CCNH (cyclin H)
- CD244 (CD244 molecule)
- PXT1 (peroxisomal testis enriched protein 1)
- PATL2 (PAT1 homolog 2)
- GFI1 (growth factor independent 1 transcriptional repressor)
- GRAP2 (GRB2 related adaptor protein 2)
- TNFAIP3 (TNF alpha induced protein 3)
- STK4 (serine/threonine kinase 4)
- SOCS1 (suppressor of cytokine signaling 1)
- RASAL3 (RAS protein activator like 3)
- HEATR9 (HEAT repeat containing 9)
- ERCC5 (ERCC excision repair 5, endonuclease)
- BTN3A1 (butyrophilin subfamily 3 member A1)
- CXCR4 (C-X-C motif chemokine receptor 4)
- HENMT1 (HEN methyltransferase 1)
- THEMIS (thymocyte selection associated)
- AGAP2 (ArfGAP with GTPase domain, ankyrin repeat and PH domain 2)
